proteasome storage granule
Gallus gallus, Gene Ontology annotations

An aggregation of proteasome core protease (CP) and regulatory particle (RP) complexes that localizes in the cytoplasm as dot-like structures when cells are in a quiescent state.

Identifier: GO:0034515
Parent terms: is a intracellular membraneless organelle; part of cytoplasm
Aspect: cellular component
Evidence codes: IBA biological aspect of ancestor

Genes annotated directly (1):
- PSMD1 (proteasome 26S subunit, non-ATPase 1): is active in, IBA
